Organism: Homo sapiens
Source: DSigDB
Evidence: approved drug, ChEMBL activity

Targets (1):
- KCNH2 (potassium voltage-gated channel subfamily H member 2): Potency 8912.5 nM

Compound: PYRILAMINE MALEATE
